peptidyl-serine octanoylation
Rattus norvegicus, Gene Ontology annotations

The octanoylation of peptidyl-serine to form peptidyl-O3-octanoyl-L-serine, typical of the protein ghrelin.

Identifier: GO:0018191
Parent terms: is a protein octanoylation
Aspect: biological process
Evidence codes: IDA direct assay

Genes annotated directly (1):
- Mboat4 (membrane bound ghrelin O-acyltransferase MBOAT4): involved in, IDA PMID:18443287
